Compounds and their targets, Probes & Drugs
Organism: Homo sapiens
Each line gives the genes, then the name.

ADORA1 (biochemical pActivity 5.12); ADORA2A (biochemical pActivity 4.7) -> PD092796
ADORA1 (biochemical pActivity 5.12); ADORA2A (biochemical pActivity 4.85) -> PMID28870136-Compound-41
ADORA1 (biochemical pActivity 5.16); ADORA2A (biochemical pActivity 4.17); ADORA2B (biochemical pActivity 4.17) -> (9-Methyl-9H-purin-6-yl)-phenyl-amine
ADORA1 (biochemical pActivity 5.16); ADORA2A (biochemical pActivity 4.51; cellular pActivity 4.68); ADORA2B (biochemical pActivity 4.51; cellular pActivity 4.68) -> PD177939
ADORA1 (biochemical pActivity 5.16); ADORA2A (cellular pActivity 4.3); ADORA2B (cellular pActivity 4.3) -> Phenyl-(9-phenyl-9H-purin-6-yl)-amine
ADORA1 (biochemical pActivity 5.16); GRM5 (cellular pActivity 6.18) -> PD180566
ADORA1 (biochemical pActivity 5.24); ADORA2A (biochemical pActivity 6.43) -> PD183391
ADORA1 (biochemical pActivity 5.24); ADORA3 (cellular pActivity 5.43) -> LUF5425
ADORA1 (biochemical pActivity 5.31); ADORA2A (biochemical pActivity 5.12) -> PMID28870136-Compound-36
ADORA1 (biochemical pActivity 5.39); ADORA2A (biochemical pActivity 7.64) -> PD183384
ADORA1 (biochemical pActivity 5.3; cellular pActivity 5.3); ADORA2A (biochemical pActivity 6.58; cellular pActivity 6.58) -> PD182764
ADORA1 (biochemical pActivity 5.41; cellular pActivity 7.54); ADORA3 (cellular pActivity 8.49) -> PD180708
ADORA1 (biochemical pActivity 5.44; cellular pActivity 6.02); ADORA2A (biochemical pActivity 5.92; cellular pActivity 6.3); ADORA3 (cellular pActivity 7.18) -> PD180694
ADORA1 (biochemical pActivity 5.46); ADORA2A (biochemical pActivity 5.52); ADORA2B (biochemical pActivity 5.52) -> PD093875
ADORA1 (biochemical pActivity 5.48); ADORA2A (biochemical pActivity 7.4; cellular pActivity 7.46) -> PD183412
ADORA1 (biochemical pActivity 5.5) -> CIRSIMARIN
ADORA1 (biochemical pActivity 5.5); ADORA3 (antagonist; biochemical pActivity 6.7; cellular pActivity 6.7) -> VUF8507
ADORA1 (biochemical pActivity 5.51) -> ANTHOPTILIDE C
ADORA1 (biochemical pActivity 5.52); ADORA3 (cellular pActivity 7.1) -> PD182256
ADORA1 (biochemical pActivity 5.53); ADORA2A (biochemical pActivity 4.86) -> KUANONIAMINE D
ADORA1 (biochemical pActivity 5.56); ADORA2A (biochemical pActivity 6.35; cellular pActivity 8.19); ADORA2B (cellular pActivity 9.67) -> PD091733
ADORA1 (biochemical pActivity 5.56; cellular pActivity 5.56); ADORA2A (biochemical pActivity 6.62; cellular pActivity 6.62) -> PD181857
ADORA1 (biochemical pActivity 5.68; cellular pActivity 5.68); ADORA2A (biochemical pActivity 6.32; cellular pActivity 6.32); ADORA2B (biochemical pActivity 8.44; cellular pActivity 8.44) -> PSB-601
ADORA1 (biochemical pActivity 5.69); ADORA2A (biochemical pActivity 6.41) -> PD180396
ADORA1 (biochemical pActivity 5.7); ADORA2A (biochemical pActivity 4.85) -> PD120316
ADORA1 (biochemical pActivity 5.72); ADORA2A (biochemical pActivity 6.16) -> PD183070
ADORA1 (biochemical pActivity 5.74); ADORA2A (biochemical pActivity 6.22); ADORA3 (biochemical pActivity 6.66; cellular pActivity 5.55) -> PD098724
ADORA1 (biochemical pActivity 5.77); ADORA2A (biochemical pActivity 5.89); ADORA3 (cellular pActivity 5.34) -> PD241959
ADORA1 (biochemical pActivity 5.78); ADORA3 (agonist; biochemical pActivity 8.62; cellular pActivity 7.95) -> compound 6c [PMID: 34435786]
ADORA1 (biochemical pActivity 5.8) -> PD218505
ADORA1 (biochemical pActivity 5.8); ADORA3 (cellular pActivity 5.5) -> PD217471
ADORA1 (biochemical pActivity 5.8); ADORA3 (cellular pActivity 5.6) -> PD217678
ADORA1 (biochemical pActivity 5.82); ADORA3 (cellular pActivity 5.46) -> Antimycobacterial agent-4
ADORA1 (biochemical pActivity 5.87) -> PD182348
ADORA1 (biochemical pActivity 5.88); ADORA2A (agonist; biochemical pActivity 5.8) -> CV-1674
ADORA1 (biochemical pActivity 5.89); ADORA3 (cellular pActivity 5.35) -> PD182441
ADORA1 (biochemical pActivity 5.92); ADORA2A (biochemical pActivity 4.72; cellular pActivity 5.29); ADORA2B (biochemical pActivity 4.72; cellular pActivity 5.29) -> PD184778
ADORA1 (biochemical pActivity 5.95); GLA (biochemical pActivity 4.6) -> MSX-3
ADORA1 (biochemical pActivity 6.03); ADORA2A (biochemical pActivity 4.89; cellular pActivity 4.68); ADORA2B (biochemical pActivity 4.89; cellular pActivity 4.68) -> PD184767
ADORA1 (biochemical pActivity 6.04); ADORA2A (biochemical pActivity 7.89) -> PD180427
